# sds

Organism: Homo sapiens
Source: Harmonizome dataset GeneRIF Biological Term Annotations
Set type: biological term
Association: gene-biological term associations from literature-supported statements describing functions of genes
Measurement: association by literature curation

Genes (16):
- GHR (growth hormone receptor)
- PRNP (prion protein (Kanno blood group))
- KCNH2 (potassium voltage-gated channel subfamily H member 2)
- GHSR (growth hormone secretagogue receptor)
- ACE (angiotensin I converting enzyme)
- PTPN11 (protein tyrosine phosphatase non-receptor type 11)
- SBDS (SBDS ribosome maturation factor)
- SNCB (synuclein beta)
- EIF6 (eukaryotic translation initiation factor 6)
- SNCA (synuclein alpha)
- APP (amyloid beta precursor protein)
- GHRL (ghrelin and obestatin prepropeptide)
- GH1 (growth hormone 1)
- IFNAR1 (interferon alpha and beta receptor subunit 1)
- IGF1 (insulin like growth factor 1)
- SDSL (serine dehydratase like)
